PURA (purine rich element binding protein A)
Homo sapiens, ChEA3 tissue library, colon

Content: genes co-expressed with the factor in samples of this tissue

Co-expressed genes (300):
MACF1, CHD9, ASH1L, LPP, NIPBL, DMXL1, VPS13C, RSF1, CRYBG3, HIPK3, AKAP11, ZNF652, LATS1, FBXO30, WDFY3, PPP1R12A, BRAF, NHLRC2, CCSER2, HELZ, MBNL1, TNRC6B, RB1CC1, UBN2, CDC42BPA,
USP34, KMT2C, VPS13D, MYO9A, BRD10, BLTP1, ANKRD12, MKLN1, SCAF11, ARID2, BPTF, PRUNE2, ARHGAP5, ERBIN, KMT2A, SOS1, FGD6, NF1, RC3H1, ZNF106, BIRC6, SETX, NFIA, DICER1, LNPEP,
SLMAP, BOD1L1, SYDE2, HCFC2, SETD2, FAM13B, SETBP1, AFF4, ZNF460, NR2C2, PARD3B, ATRX, PCNX1, EEA1, INO80D, PBRM1, HERC1, IGIP, SCAF8, PTPRG, CEP350, ALMS1, MAP3K2, RALGAPA1, NCOA2,
TBL1XR1, PIK3CA, KAT6B, PHF3, NSD3, RNF217, DYNC2H1, TMTC2, PDS5B, ERCC6L2, ZBED6, KDM5A, LCOR, JMY, UBR2, TMEM14EP, DNAJC13, SMAD4, MYCBP2, MAP4K3, BRWD3, CPLANE1, ATF7IP, RP11-162G10.1, PTAR1,
ABCA1, ARHGEF12, ATL3, DDR2, MBNL2, ARFGEF1, NRIP1, DMD, AKAP9, TASOR, TRIP12, ATG2B, SMG1, SLC4A7, MON2, RP11-182I10.2, PCM1, BNC2, ZNF407, XRN1, USF3, KLF12, EPS15, PRKCA, RAB11FIP1P1,
ZNF292, CDC73, UBE3A, EXOC6B, PARD3, REEP3, PPP1R9A, APC, ZBTB44, PCDH7, BAZ2B, RNF150, PBX1, MED13, SEMA3C, ASXL2, KIF13A, SENP6, PDE5A, SON, SLC8A1, SOS2, CLOCK, SVIL, TRIO,
ZFC3H1, ZDHHC21, SECISBP2L, TULP4, FAT4, MTMR9, PCMTD1, MGA, DGKH, DNAJB14, FYCO1, GOLGA4, AC013461.1, FOXO3, ELK4, FCHO2, RP11-225N10.3, LRP6, VWA8, RPS20P15, STXBP5, SMCHD1, ANK2, VPS13A, PPP2R3A,
TEAD1, ZNF462, USP47, PPM1A, USP24, CLIP1, DMXL2, INPP4B, PCDHGB9P, EFR3A, AC002366.3, RP11-315D13.1, UBR4, BRWD1, ARHGAP10, TMEM245, UTRN, ZBTB38, NCOR1, PALLD, RAB3GAP2, UBR5, ZFYVE16, SCN7A, RSBN1,
NCKAP1, RO60, DIAPH2, ATP2B4, CPED1, NT5DC3, PHIP, IGF1R, KLHL24, EPG5, CLIP4, DIP2C, DIXDC1, NSD1, NBPF19, RALGAPB, ANKRD17, PSD3, DST, VCPIP1, PIK3R1, PUM2, ROCK2, ZNF148, EVI5,
TACC1, AFF1, BDP1, FBXO32, SYNE2, PIK3C2A, SYNPO2, KIAA0232, KAT6A, ZYG11B, LRCH2, RUFY3, MYSM1, GAB1, ZNF782, N4BP2, RAB11FIP2, RCOR3, NFAT5, WDR7, MED13L, JMJD1C, PPP1R12B, PPM1L, AP000769.1,
PKD2, FOXP2, PLXDC2, ZHX1, ZMYM2, SUMO2P8, SORBS1, SNRPGP18, SMC5, LMBRD2, FNDC3A, AKT3, ZNF644, ITPR1, TNS1, TLK1, YBX1P3, GS1-165B14.2, PIKFYVE, C3orf70, HERC2, MYLK, PPP1CB, PRR14L, TGFBR3,
CHD6, ARID1B, TRIP11, STRN, ATXN7, TRIM33, HDAC4, SMG1P3, PCGF5, LRP1, ZNF91, MAB21L2, CLASP1, KCNMA1, LIFR, KIF1B, ANTXR2, ATP11B, EIF2AK2, FRYL, PDLIM5, CCDC50, INVS, HECTD4, ZZZ3
